Organism: Homo sapiens
Source: Enrichr library Rummagene signatures
Set type: gene sets mined from supplementary tables of open-access papers
Resource: https://rummagene.com/

Labelled up (22):
ANKRD35 ARID5A C2CD4A CAPN8 HCAR1 HLA-DMA HSPA1B LDLRAD1 MKRN2OS MUC2 NOD2 PHETA1 PLEKHF1 SLC22A4 SULT1A1 SULT1A2 SULT1A3 SULT1A4 TGM2 TREX1 WEE1 ZNF608

Set: PMC8346236-NIHMS1724355-supplement-6.xlsx-HBEC Up genes-Tead peaks-Unnamed 4
Study: PMC8346236
